metanephric S-shaped body morphogenesis
Mus musculus, Gene Ontology annotations

The process in which the metanephric S-shaped body is generated and organized. The metanephric S-shaped body is the successor of the metanephric comma-shaped body that contributes to the morphogenesis of a nephron in the metanephros.

Identifier: GO:0072284
Parent terms: is a S-shaped body morphogenesis; part of metanephric nephron morphogenesis
Aspect: biological process
Evidence codes: IEA electronic annotation; IEP expression pattern; IMP mutant phenotype; ISO sequence orthology

Genes annotated directly (4):
- Pkd2 (polycystin 2, transient receptor potential cation channel): involved in, IEA
- Lhx1 (LIM homeobox protein 1): involved in, IEP PMID:7909549; IEA
- Pax8 (paired box 8): involved in, IEA
- Wt1 (WT1 transcription factor): involved in, IMP PMID:10101119; IEP PMID:18618131; ISO
